# perisynaptic extracellular matrix

Organism: Gallus gallus
Source: Gene Ontology annotations
Aspect: cellular component
Evidence codes: IEA electronic annotation

The portion of the extracellular matrix that lies within the perisynaptic space.

Genes annotated directly (2):
- ACAN (aggrecan): is active in, IEA
- TNC (tenascin C): is active in, IEA

Further genes annotated to more specific terms (7):
- BCAN (brevican)
- HAPLN1 (hyaluronan and proteoglycan link protein 1)
- HAPLN2 (hyaluronan and proteoglycan link protein 2)
- HAPLN4 (hyaluronan and proteoglycan link protein 4)
- NCAN (neurocan)
- TNR (tenascin R)
- VCAN (versican)

Identifier: GO:0098966
Synonyms: extrasynaptic extracellular matrix; perisynaptic ECM
Parent terms: is a synapse-associated extracellular matrix
Child terms with annotated genes: perineuronal net (8)
